CTD Gene-Disease Associations
Organism: Homo sapiens
Source: Harmonizome
Disease-gene interactions from manually curated literature

Cystinosis: CTNS
Erythrokeratodermia Variabilis: GJB3
  OMIM mapping confirmed by DO. [SN]. (Human Disease Ontology, DOID_0050467)
Wallerian Degeneration: CCAR2, SIRT1
Dyschromatosis symmetrica hereditaria 1: ADAR
Retinitis Pigmentosa 7: PRPH2
Candidiasis, Vulvovaginal: LTF
Leukodystrophy, Hypomyelinating, 2: GJC2
Ichthyosis: SUPV3L1, GJB2, PNPLA1
  An abnormality of the skin characterized the presence of excessive amounts of dry surface scales on the skin resulting from an abnormality of keratinization. (Human Phenotype Ontology, HP_0008064)
Nephronophthisis 2: INVS
Varicocele: ACTA1, CD14
Tooth Injuries: CX3CL1
Pemphigoid, Bullous: CXCL8, ABCB1
Nanophthalmos 3: NNO3
Angina, Stable: TNF, MMP9, TLR4
Scimitar Syndrome: TAPVR1
Porphyria, Erythropoietic: UROS
Otosclerosis 5: OTSC5
Myelitis: AGT
CATSHL syndrome: FGFR3
Carcinogenesis: ABL1, CUX1, PAFAH1B1, ERBB2, MIR203A
Spongiform Encephalopathy with Neuropsychiatric Features: PRNP
Aniridia: PAX6
  OMIM mapping confirmed by DO. [SN]. (Human Disease Ontology, DOID_12271)
Alopecia universalis: HR
Polyhydramnios: IGF2
  A placenta disease that is characterized by an excess of amniotic fluid in the amniotic sac. (Human Disease Ontology, DOID_8488)
Schmid-Fraccaro syndrome: CECR
Friedreich Ataxia: FXN
  Xref MGI. (Human Disease Ontology, DOID_12705)
Dystonia 6, torsion: THAP1
Branchiootic Syndrome 2: BOS2
Pseudofolliculitis Barbae: KRT75
Neuromyelitis Optica: MBP, AQP4, GFAP
  A central nervous system disease characterized by acute neuritis located_in eye and demyelination located_in optic nerve and located_in spinal cord. (Human Disease Ontology, DOID_8869)
